Organism: Homo sapiens
Source: Harmonizome dataset CCLE Cell Line Gene CNV Profiles (part 1 of 2)
Set type: cell line
Association: gene-cell line associations by copy number variation of gene across cell lines
Measurement: copy number variation by microarray

High copy number (3012):
MIR506, MIR505, LRRC27, CT45A6, SYCE1, MAGEH1, ADAM12, LHPP, WWC2-AS2, ETDB, SLITRK2, NKX6-2, CALY, PABIR2, PABIR3, MIR3944, FUOM, PLAC1, ZNF511, DOCK1, ZNF75D, SMIM10, MIR4484, FANK1, FLJ37035,
CDKN2AIP, EFHD1, MIR514B, WWC2, PHF6, LINC00841, CTBP2, ADAM8, MIR320D2, KLF8, MIR18B, SPANXN4, SPANXN3, SPANXN2, SPANXC, FHL1, ADGRA1, TRAPPC11, CT55, PWWP2B, SRD5A1P1, MIR450A1, MIR450A2, MIR890, SNORD61,
LINC00632, MIR424, MIR92A2, SPRN, LINC00892, MCF2, PAOX, MIR503, MIR507, MIR504, MIR508, SPRNP1, ARHGEF6, LOC389247, FAM53B, SLITRK4, MIR510, PRAP1, CDIN1, FGF13-AS1, CCDC160, MIR4536-1, C10orf90, LINC02870, TEX36,
MIR450B, INPP5A, LINC00629, MIR891A, MIR891B, UROS, MAGEC1, MAGEC2, MGC45800, STK32C, MIR106A, MIR4296, EEF1AKMT2, ECHS1, VENTX, MIR1305, DHX32, FRG2B, MIR363, CDR1, DPYSL4, UBE2NL, MMP21, LOC283038, GPR101,
CCDC33, F9, MIR202, MIR20B, USP51, DCTD, RBMX, TEX36-AS1, YLPM1, SMIM10L2B, FOXR2, MIR509-2, MIR888, CXorf66, LINC01164, LINC01168, RWDD4, MAP7D3, ADGRG4, FGF13, CD40LG, CYP2E1, ATP11C, LDOC1, BNIP3,
SOX3, SPANXB1, KNDC1, MIR509-1, ZRANB1, MIR892A, MIR892B, RRAGB, HPRT1, MIR514A1, MMGT1, ZIC3, ING2, SMIM10L2A, SLC9A6, CFAP46, CIBAR1P2, CLDN22, CLDN24, CACNG4, MIR19B2, SCART1, RBMS3, MIR542, RTL8B,
RTL8A, RTL8C, INTS6L, MIR509-3, ZNF449, PPP2R2D, UTF1, MIR503HG, EDRF1, MOSPD1, BCCIP, MIR934, TUBGCP2, JAKMIP3, FMR1, FMR1-AS1, FMR1NB, MIR548I4, SLC7A3, GOLGA8EP, CT45A5, SLC9A9, ABRAXAS2, LINC01023, MTG1,
ANKRD20A1, RPS23, SAR1B, LOC642236, VENTXP7, NXN, PJA2, IGF1R, MEF2A, FAM133CP, PGPEP1L, TTC23, SYNM, LRRC28, MIR4714, FAM169BP, CNTN4, SUMF1, SETMAR, IL5RA, EGOT, LRRN1, CRBN, TRNT1, CNTN4-AS2,
BHLHE40, BHLHE40-AS1, EDEM1, ARL8B, MIR4790, NDST3, ARID3A, ARHGAP22, MAPK8, RPL13AP5, VGLL1, BRS3, HTATSF1, SAGE1, CT45A2, CT45A3, SPANXD, MAGEC3, RBP3, ZNF488, TENM3, GDF10, GDF2, CT45A1, DCLK2,
CHL1, MYO1D, AGAP7P, HERC2P7, TMEM273, FAM170B-AS1, FAM170B, MIR4294, VSTM4, LRRC18, ARMC3, HNRNPA1P33, NPY4R, UBQLN2, STK35, SIRPA, PDYN, TGM3, TGM6, ZNF343, SNORD119, SNRPB, MIR1292, NOP56, TMC2,
SNORD86, SNORD57, SNORA51, SNORD110, SNORD56, IDH3B, CPXM1, C20orf141, PCED1A, TMEM239, EBF4, VPS16, UQCRBP1, PTPRA, FRMPD2, LILRA6, DEFB129, DEFB128, DEFB132, DEFB126, TRIB3, ZCCHC3, NRSN2, SOX12, DEFB127,
WWTR1-AS1, SERP1, EIF2A, TM4SF18, PFN2, LOC646903, WWTR1, TM4SF1, TM4SF4, ANKUB1, COMMD2, RNF13, PRKCE, PPARGC1B, HMGXB3, TIGD6, SLC26A2, RUNX1, MIR4645, PXDC1, IRF4, LINC00955, FOXQ1, SERPINB1, LINC01600,
WRNIP1, FOXF2, ATG10, GMDS-DT, FOXC1, SELENOT, ASAH2, FBXL17, CNIH1, CGRRF1, GMFB, MIR4308, CDKN3, WDHD1, SOCS4, SAMD4A, MAPK1IP1L, GCH1, DDHD1, MIR5580, SERPINB9, SERPINB9P1, TUBB2B, SERPINB6, LINC01011,
TUBB2A, LOC100507194, BPHL, NQO2, HTATSF1P2, RIPK1, TSC22D2, HAO1, TMX4, C20orf96, FAM13C, PHYHIPL, ITPR1, FGL2, LRR1, RPS29, RPL36AL, MGAT2, DNAAF2, LOC285768, SLC16A9, MRLN, CCDC6, LINC01553, PAGE3,
PAGE5, MTRNR2L10, VCF2, SAMD5, SPANXN1, MIR514A3, LOC643486, MIR514A2, A1CF, ASAH2B, MIR2114, EOLA2-DT, EOLA2, MAMLD1, CCDC146, KATNBL1P6, ADGB, STXBP5, WDFY4, MYPN, LOC100289473, UBE2D1, TFAM, CISD1, SIRPG,
SPIN3, PDE5A, SYT15, GPRIN2, GSAP, TBC1D20, CP, HLTF, HLTF-AS1, GYG1, HPS3, FKBP1A, SDCBP2-AS1, FKBP1A-SDCBP2, SDCBP2, SNPH, NSFL1C, SIRPB2, SIRPD, C20orf202, TMEM74B, PSMF1, FAM110A, RBCK1, TCF15,
SLC52A3, CSNK2A1, SRXN1, ANGPT4, RSPO4, LOC283731, ISLR2, ISLR, STRA6, MRAS, PSMG4, HUS1B, OR2T29, SSBP2, MYLK4, TAMM41, TRIQK, ZNF385D, BMP4, SLC6A11, LINC00606, HRH1, SLC6A1-AS1, OR2T34, ARMCX6,
ARMCX3, ARMCX1, PDE6A, ARMCX2, NXF5, TCEAL2, ZMAT1, BEX5, ARMCX5, TMSB15A, NXF4, GPRASP2, GPRASP1, ARMCX5-GPRASP2, GPRASP3, TCEAL6, ATP6V0A1, SGO1-AS1, SGO1, RAB5A, EFHB, PP2D1, TIMP4, SYN2, BICC1,
OGDHL, C10orf53, CHAT, C10orf71, SLC18A3, DRGX, PGBD3, ERCC6, WNT7A, HDAC11, NUP210, FBLN2, ZNF521, RPL32, SNORA7A, CAND2, TMEM40, SLC8A1-AS1, IQSEC1, APTR, RSBN1L, MKRN2OS, AIG1, TSEN2, PTPN12,
MKRN2, PPARG, NAP1L3, FAM133A, ANK3, AGAP6, PAGE2B, MIR1911, MIR1298, KCNE5, GUCY2F, NXT2, ACSL4, TAF7L, CSTF2, HNRNPH2, CENPI, TIMM8A, PLP1, DRP2, RAB9B, GLA, RPA4, CSTF2T, MTM1,
MAGEA11, MIR605, MAGEA8, MBL2, STXBP5-AS1, MIR4329, AMOT, CAPN6, DCX, TRPC5OS, TRPC5, LINC00842, LHFPL1, CT83, OXTR, CAV3, SLC6A14, AGTR2, SSUH2, IPMK, SERTM2, TMEM60, PHTF2, GNG7, LINC00312,
RAD21L1, ATG7, SCRT2, ESYT3, KCNMB2, LMCD1, SLC22A23, VGLL4, MTRNR2L5, CDK1, KAT2B, FLJ46284, SLC6A1, IL17RC, MTMR14, ARPC4-TTLL3, TTLL3, RPUSD3, IL17RE, CIDEC, PRRT3-AS1, CRELD1, JAGN1, PRRT3, TADA3,
ARPC4, CPNE9, BRPF1, OGG1, CAMK1, LHFPL4, FANCD2, LOC401052, CIDECP1, EMC3, FANCD2OS, BRK1, IRAK2, MIR4791, GHRLOS, GHRL, LINC00852, SEC13, MIR885, DKK1, PRKG1-AS1, TATDN2, EML1, ARMCX4, NXF3,
BEX1, LINC00630, RAB40AL, MIR3924, IRS4, EFNA5, WASHC2A, TGIF2LX, RAD18, SIMC1, RPL13AP17, ZCCHC18, LOC286437, FAM199X, ESX1, PAGE2, TMEM164, RTL9, SNORA35, NOX1, MIR1912, RPL36A-HNRNPH2, SYTL4, TNMD, MIR448,
XRCC6P5, MIR764, BTK, SRPX2, RPL36A, MIR1264, CRIPTO3, SNORD96B, MIR3978, EOLA1-DT, IDS, TMEM185A, MTMR1, HMGB3, CD99L2, ZCCHC12, DOCK11, LONRF3, WDR44, MIR1277, ALG13, SRGAP3, SETD5, THUMPD3, THUMPD3-AS1,
SGMS1, ARL13A, XKRX, MYOD1, SERGEF, KCNC1, ATP2B2, DEFB125, SATB1, ZNF484, FGD3, KCNJ11, ABCC8, NCR3LG1, USH1C, MIR548AO, CDK6, PI15, CRISPLD1, RPS13, PIK3C2A, OR7E14P, C11orf58, GMDS, SQSTM1,
LTC4S, MIR1229, MGAT4B, MRNIP, VHL, KCNH8, HNF4G, GLRA4, TMEM31, DTX2P1-UPK3BP1-PMS2P11, GREM2, LYSMD4, DNM1P46, NINJ1, CARD19, MIR4291, CLIC2, TMLHE, ZC2HC1A, IL7, PKIA, SUSD3, LRRK1, PEX2, CHSY1,
MIR2278, ZFHX4-AS1, GABRQ, ZFHX4, MAGEA6, CSAG1, MAGEA12, MAGEA3, MIR105-2, MIR105-1, MIR767, MAGEA5P, CPXCR1, LINC00620, PLEKHA7, BARX1, NUP62CL, AFF2, RBM41, DNAAF6, HEY1, PRPS1, STAT3, CAVIN1, RIPPLY1,
CLDN2, TSC22D3, PSMD10, ATG4A, COL4A6, TEX13A, RHOBTB1, PCDH19, AMMECR1, CHRDL1, MIR548AN, TSPAN6, EOLA1, MIR4330, IL13RA1, GRIA3, PAK3, ZXDB, REC114, TBC1D21, NPTN, INSYN1, CD276, ERCC6L2-AS1, LOXL1-AS1,
LOXL1, TRMT2B, STOML1, LOC100507346, MIR3074, MIR24-1, MIR27B, MIR23B, UQCC2, ZWINT, RIN2, NAA20, NUTM2F, ZNF169, PTPDC1, RAP2C, NKX1-2, OAT, FBP1, FBP2, NUCB2, EXOC2, GRM7, JPH1, GDAP1,
MIR5681A, MIR5681B, FLJ39080, MIR2052, CTSLP2, RUNX1T1, VSIG1, MID2, TEX13B, COL4A5, ALDH1A3, LOC100130264, BRCC3, MTCP1, CMC4, FUNDC2, SCP2D1-AS1, SCP2D1, LOC100270804, LINC00652, RAB39B, OSGIN2, KIFC1, GNAO1, NSDHL,
ITPR3, CETN2, LOC100533997, MAGEA10, GABRE, MAGEA4, MIR452, CNGA2, FATE1, PRRG3, GPR50, VMA21, KLHL4, ERCC6L2, STMN2, RADX, PWWP3B, SLC25A53, MIR3125, BGN, SNX16, PLS3, ACTRT1, SOWAHD, RPL39,
SNORA69, CT47A7, CT47A4, CT47A3, CT47A2, CT47A1, CT47A9, CT47A8, GLUD2, CT47B1, NKRF, CT47A6, CT47A5, CT47A12, CT47A11, CT47A10, TMEM255A, STEEP1, UPF3B, ZBTB33, UBE2A, NDUFA1, SEPTIN6, RHOXF1, RNF113A,
NKAPP1, MCTS1, SLC25A5-AS1, C1GALT1C1, ATP1B4, MIR766, CUL4B, PGRMC1, SLC25A5, LOC100129520, PNMA5, CHMP4C, SLC10A5, ZFAND1, IMPA1, PNMA3, RTL4, ZXDA, WNK2, LMCD1-AS1, PMS2P9, MIRLET7F1, MIRLET7A1, MIRLET7D, LINC02603,
CRNKL1, GNAT3, RNY4, ENOX2, LSMEM1, IFRD1, ARHGAP36, LOC100132077, PPCDC, SCAMP5, HS6ST2-AS1, MBNL3, STK26, OR13H1, IGSF1, DZANK1, LINC00851, MIR3192, EMD, POLR3F, RBBP9, SEC23B, SMIM26, CEP128, FAM120AOS,
FAM120A2P, DTD1, FAM120A, UBL7, UBL7-DT, TMEM64, RPS7P5, KRTAP9-8, LOC339862, LOC100294145, SEMA7A, LOC729739, CYP11A1, ASB7, LINS1, BEX4, MORF4L2-AS1, MORF4L2, TCEAL3, TCEAL1, TCEAL4, KRTAP9-3, HLA-DOA, HLA-DPA1, HLA-DPB1,
SMIM9, F8, HLA-DPB2, BRD2, HLA-DMA, SLC24A3, HLA-DMB, CALB1, DECR1, AHCYL2, LINC00534, WDR46, DAXX, PFDN6, B3GALT4, RGL2, RPS18, ZBTB22, TAPBP, GABRA3, PASD1, SEMA3C, NBN, AOPEP, COL11A2,
RXRB, EDC3, CLK3, MIR219A1, HSD17B8, HCG25, VPS52, SLC39A7, RING1, ARID3B, IL13RA2, LUZP4, MGME1, HTR2C, RBMXL3, OVOL2, RNF128, NRK, TBC1D8B, SNORD17, SNX5, MRPS28, KAT14, PET117, TRIB2,
MIR3714, CCNQ, DUSP9, ZFP92, L1CAM, SSR4, ABCD1, BCAP31, IDH3G, PNCK, PLXNB3, PDZD4, SLC6A8, SRPK3, LAMP2, KIAA1210, SLC25A43, FABP5, DCAF12L2, XIAP, STAG2, ZNF185, PMP2, G6PD, FAM3A,
IKBKG, FABP12, FABP4, FABP9, CTAG2, DKC1, SNORA36A, MIR664B, GAB3, SNORA56, FLNA, MIR5708, MAGEA1, ZNF275, DAZL, FANCC, MLLT10P1, TMEM35A, ZBTB18, PLCL2, MPDZ, DESI2, SNRPD3, LRRC75B, SPATA41,
MAGI2-AS3, ADSS2, WDR91, MIR490, CYREN, TMEM140, PRR32, TPI1P2, TNPO3, STRA8, FLJ40288, GGT1, SLC13A4, STMP1, FAM180A, TSPAN33, SMO, SCAMP2, FAM219B, MPI, COX5A, RPP25, CHRM2, KIAA1549, ZC3HAV1L,
GTF2H1, LOC349160, RAB33A, ZNF280C, GPR119, SLC25A14, RBMX2, NUP205, LOC407835, LDHA, CHST15, MTPN, LUZP6, GPC4, TFDP3, USP26, FRMD7, ZC3HAV1, ZP4, LOC100130331, CNOT4, TBC1D5, CPXM2, GPR26, MIR3123,
NECAB1, LINC01139, CSDC2, PMM1, POLR3H, PHF2, ATP2B3, ACO2, HGF, ADAMTS17, OTUD6B, AGBL3, MIR4661, SLC26A7, MIR4468, HLA-DQA2, HLA-DQB2, FH, SLC71A2, PAG1, ENTPD6, IL2, ADAD1, FRG1BP, LOC100506474,
HCG4B, PLXNA4, STRIP2, POM121L10P, BCRP3, PIP4P2, C8orf88, CYP1A1, LMAN1L, CYP1A2, ULK3, CPLX3, MIR4513, CSK, PSMB8, TAP2, PSMB8-AS1, LINC01347, RPS6KA6, CYLC1, HPDL, MUTYH, TOE1, PSMB9, TAP1,
MMACHC, PRDX1, CCDC163, NASP, RPS15AP10, CCDC17, TMEM69, GPBP1L1, LRCH2, SERPINA7, BANF2, KLHL13, TPD52, AKR1B1, HAUS7, TREX2, TKTL1, TEX28, OPN1MW, OPN1LW, AVPR2, NAA10, OPN1MW2, RENBP, BPGM,
NKAP, DCAF12L1, NDUFB2, NDUFB2-AS1, ADCK2, THOC2, SLC35B4, TMEM150C, SNORA70, RPL10, DNASE1L1, TAFAZZIN, SLC10A3, MPP1, KDM7A-DT, CHRM3, NBDY, DPH3, OXNAD1, GNAI1, LRGUK, DENND2A, CLEC2L, MAP1LC3C, KLRG2,
FMC1, HIPK2, MKRN1, RAB19, LINC01235, SLC37A3, GUCD1, LOC100129148, LUC7L2, FMC1-LUC7L2, FGF2, CERS3, IL21, CETN4P, BBS12, BLTP1, WIF1, ZBTB10, LOC100130880, KIZ, CREB3L2, TMEM213, OCRL, BCORL1, APLN,
ELF4, XPNPEP2, AIFM1, SASH3, SMARCA1, UROD, HECTD3, ATP6V0A4, PTN, ZSWIM5, FIRRE, GPC3, SVOPL, DGKI, EXO1, PYGB, SYNDIG1, SPMIP3, BFSP1, FLJ33581, OR2L1P, OR2AK2, OR2L5, XRCC6, DESI1,
GGTLC1, RBL2, MAGI2-AS2, ANKRD50, KDM7A, LOC339529, VSX1, TRIM24, ACSS1, LOC284798, CHML, OPN3, CST7, APMAP, CD36, GCC1, FSCN3, PAX4, ARF5, TCEAL8, BEX2, BEX3, TCEAL9, TCEAL7, TCEAL5,
ZNF669, LINC02897, IFT56, GARIN1A, LINC01000, DRC8, METTL2B, KCP, LOC100130705, ATP6V1F, IRF5, ZNF670, CALU, OPN1SW, CCDC136, TBXAS1, OR2T5, FLNC, VBP1, AKR1B10, AKR1B15, GARIN1B, EXOC4, OR2L3, OR2L2,
NCOR1P1, PRKG1, OR2T4, OR2M1P, OR2T33, OR2M7, OR14C36, OR2T12, OR2M2, OR2M4, OR2M3, COLQ, MIR4270, METTL6, OR2M5, HACL1, EAF1, SH3BP5-AS1, COL6A4P1, NR2C2, CAPN7, RBSN, FGD5-AS1, MRPS25, PODXL,
SH3BP5, HDX, CHM, LINC01144, TESK2, AKR1A1, CALD1, KLHL27, HLA-DOB, MIR718, IRAK1, MECP2, ARHGAP4, TMEM187, MIR3202-2, MIR3202-1, HCFC1, SH2D1A, ATP6AP1, GDI1, FAM50A, LAGE3, PLXNA3, UBL4A, ZNF496,
VN1R5, RFTN1, NUDT6, OR2C3, GCSAML-AS1, OR2W5, FGD5, NLRP3, OR2G3, MIR129-1, LEP, OR2B11, GCSAML, OR2G2, MIR593, NKX2-4, UBN2, IMPDH1, PRRT4, RBM28, SMIM43, ANXA5, PP12613, CCNA2, EXOSC9,
BBS7, MIR3916, CATSPERE, TRPC3, TMEM53, MIR5584, CST2, ZDHHC9, UTP14A, EIF2B3, SLC6A6, AKR1D1, CCDC174, PLD5, XPC, CHCHD4, TMEM43, LSM3, DSTN, RRBP1, OR13G1, HILPDA, OR14A16, OR11L1, OR2W3,
KIF6, OR1C1, TRIM58, OR6F1, DTNB, CST5, KIF2C, SNORD46, SNORD55, BEST4, SNORD38B, SNORD38A, RPS8, DYNLT4, BTBD19, PLK3, PTCH2, INSM1, RALGAPA2, HNRNPU, COX20, WDR64, ADAMTS2, KMO, MIR563,
PRDM5, ANKRD28, LINC01433, CST1, PRNP, ADRA1D, MGC27345, SLC4A11, ITPA, PCSK2, PRNT, PRND, OR2T6, SMKR1, CPA1, MIR335, MEST, CEP41, MESTIT1, ZNF133, RAB40A, CPA2, SSMEM1, CPA4, CPA5,
SND1-IT1, KIF26B, PLCB1, RAF1, TNIP3, MIR4677, MIR663A, MIR663AHG, UPB1, BTD, SLC23A2, RASSF2, ADORA2A, SAE1, ZNF704, AKAP14, PML, KLF14, ADORA2A-AS1, XRN2, PCNA, PCNA-AS1, TMEM230, TSGA13, COPG2,
LOC643406, LINC00658, LINC-PINT, NKX2-2, GGT5, LRRC4, POM121L9P, OR2L8, OR2T8, AA06, LINC00654, ZNF124, NANP, LINC01341, CST9L, ARMH1, GRIP2, RNF220, HS6ST2, SPEF1, CDC25B, CENPB, ADAM33, GFRA4, ATRN,
SMOX, SIGLEC1, MIR103B2, MIR103A2, OR2G6, AP5S1, DNAAF9, OR2T1, MIR29A, MIR29B1, SUSD2, CCL2, CCL7, CCL11, SEMA3E, MAVS, FAM182B, PARP12, ABHD12, DDRGK1, LZTS3, FASTKD5, CST4, UBOX5-AS1, UBOX5,
AVP, CST9, OXT, CST3, MRPS26, GNRH2, PCLO, C4orf33, ZNF695, CNTNAP5, SLC35G3, KLF17, NLE1, RAD51D, FNDC8, DMAP1, ERI3, HSPA4L, PLK4, SLC25A31, KLHDC10, TMEM209, ZNF670-ZNF695, CABIN1, MYOZ2,
LOC255654, RNA5SP244, MIR183, MIR182, MIR96, CSTL1, CST11, CST13P, NRF1, UBE2H, PABPC5, CFAP61, OR2T3, OTOR, SNRPB2, FAM194C, PAX1, MKLN1, PANK2, PROKR2, RFFL, RAD51L3-RFFL, GPCPD1, SEMA3A, PRCP,
NDNF, SCCPDH, OR2T11, ZNF337, FGD5P1, RNF24, ADISSP, HSPA12B, CCL8, CCL13, CHGB, KIF16B, LRRN4, TRMT6, HLA-H, FERMT1, CRLS1, MCM8, AHCTF1, RGS7, SHLD1, MAD2L1, BMP2, TFB2M, NAPB,
GZF1, NXT1, MIF, MIF-AS1, INTU, LINC01432, OR2L13, SEMA3D, SLFN5, SLFN12, SLFN13, UNC45B, CCDC90B, LINC00656, SDCCAG8, ARLN, USP53, FABP2, LHFPL7, ZNF830, CCT6B, FAM181B, TPRXL, LINC01061, FAT4,
MIR2054, TMSB15B, CABYR, TMEM132E, CCDC24, B4GALT2, DPH2, ATP6V0B, IPO13, ARTN, SPRY1, LINC01091, DACH2, THBD, SSTR4, ZNF711, POF1B, UBE2DNL, IL1RAPL2, PCF11, ANKRD42, SNORA70E, RAB30-DT, DDIAS, CDS2,
POU3F4, NINL, LIG3, H2BW2, CNST, CACNA2D1, MIR4255, CCL1, PCDH10, CST8, SND1, CHCHD3, CD93, CLDN12, GPX5, SPECC1L, TMEM121B, TOP1P2, MIR4741, PIWIL3, BID, SLFN11, BCL2L13, DUX4L7, GRM3,
ELAPOR2, TMEM132E-DT, GTPBP10, TEX47, ZC3HC1, NCKIPSD, PRSS16, H4C9, LOC100270746, H2BC11, H2BC12, H2AC12, H2AC11, MIR3143, SLFN12L, SLFN14, PEX12, SNORD7, HDHD5, SLC6A9, HDHD5-AS1, METTL14, ADA2, CECR3, KIAA1671,
LINC00240, PABPC4L, LARP1B, SGSM1, OSBPL1A, PGRMC2, IL17RA, MAFB, TLE4, PPCS, MIR5581, MEAF6, ZC3H12A, MGC72080, LITATS1, PMS2P5, STAG3L2, LOC645513, GTF2IRD2, RAB30, NCF1, ATP6V1E1, CECR2, HCRT, GHDC,
KCNH4, OR2T27, STEAP1, DPY19L2P4, GRIK3, C1orf210, CFAP69, MIR4793, CELSR3, LOC339568, MIR5692A1, SPDYE7P, SLC2A11, ZSCAN23, GPX6, DERL3, H2BW1, TMEM243, AKT3, DMTF1, TP53TG1, SNHG8, SNORA24, SYNPO2, LINC00691,
RBBP8, RUNDC3B, CROT, SRI, SLC25A40, STEAP4, MED8, HYI, SZT2, GAB4, TOP3B, MIR3198-1, SACK1D, CEP170P1, BHLHA15, CHCHD10, C22orf15, VPREB3, ZNF70, UBE2E2, STEAP2, PPP1R16B, LMTK2, IP6K2, LOC284788,
FOXA2, LINC00261, ABHD18, SEC24D, MFSD8, GUSBP2, ASNS, NSUN5P2, CABLES1, ABCB4, OR2T10, PTPRF, POM121, FLRT3, HSPB9, KAT2A, RAB5C, DHX58, NKIRAS2, KDM4A-AS1, KDM4A, SLC32A1, ACTR5, CNTNAP3B, LIMK1,
METTL27, CLDN4, CLDN3, ABHD11, BICDL3P, MIR4284, ELN, ZMYND12, TMEM270, APOOL, VPS37D, CASTOR2, DIAPH2, CNTN6, EIF4H, NCF1C, GTF2IRD2B, RCC1L, MIR590, LAT2, RFC2, PPIH, CCDC30, YBX1, LOC100129924,
ZNF691, C1orf50, P3H1, CLDN19, SVBP, ERMAP, SLC2A1-DT, CDH8, MLXIPL, TBL2, BCL7B, OR14I1, NR1D2, FZD9, BAZ1B, TMEM125, FZD1, GTF2I, DHX35, ZKSCAN4, ZSCAN26, NKAPL, ZSCAN9, TOB2P1, ZSCAN12,
PGBD1, PRSS12, DNAJC7, CNP, LOC149950, C20orf203, CECR7, CDK14, HSFY1P1, CCL26, RHBDD2, MIR4651, DBF4, NKIRAS1, SATL1, RPL15, SNORA14A, TMEM120A, POR, CCL24, RSPO1, MDH2, UBE2E1, THRB-AS1, BRI3,
STAG3L3, NCF1B, STYXL1, TECPR1, MMP11, SMARCB1, RGL4, ZNF391, ZNF204P, VN1R10P, POM121L2, LRRC69, RARB, MIR4792, FKBP6, NDUFAF5, MTF1, YRDC, C1orf122, MANEAL, STX1A, APRG1, DNAJC30, LINC01343, ZNF692,
ZNF672, MIR3124, SH3BP5L, PGBD2, BUD23, ARHGAP40, OXSM, NGLY1, FDPSP2, TOP2B, MIR4442, ZNF385C, STAG3L1, TRIM74, TRIM73, ADIG, TEFM, NSUN5P1, PPM1F, DNALI1, SNIP1, RIMKLA, CPA6, SPDYE5, CLIP2,
DTX2, POM121C, LINC00692, PCDH15, TBC1D3H, CDC20, ELOVL1, SLC2A1, MIS18BP1, ABCB1, EBNA1BP2, CFAP144, NEK10, CFAP57, STAT5B, QRFPR, ZKSCAN3, ZSCAN31, EPHA10, SNORD127, PLAGL2, TSPYL3, FKBP3, LOC283683, POFUT1,
PRPF39, SAMD9, CSRNP1, THRB, ST3GAL3, FANCM, KLHL28, GNL2, TAC1, AIRIM, CDCA8, TMEM98, PCDH11X, STAT5A, MIR4268, BTBD3, MMP28, PGBDF, GUSBP11, GAS2L2, RASL10B, AP2B1, ESF1, TRIM50, SEL1L2,
CCL23, GUCA2A, GUCA2B, FOXJ3, SRRM3, GTF2IRD2P1, NSUN5, MIR3659, INPP5B, RIOK3, LYPD8, KRT14, SLC35D4, KRT9, EMILIN3, LPIN3, JADE1, GTF2IRD1, PLCG1, HSPB1, YWHAG, SSC4D, ZNF165, ZSCAN12P1, ZKSCAN8,
ZSCAN16, H3C10, LOC100131289, H2BC13, H2BC14, H2AC13, H2AC14, H4C11, H4C12, H2BC15, H2AC15, ZP3, PMS2P3, LINC00693, DORIP1, ZNF184, MPL, TIE1, KRT13, LINC00974, SBDSP1, KIF3B, CNGB1, SLC4A7, OSBPL10-AS1,
EOMES, DPRXP4, ADAP2, TOGARAM1, ODAD4, NIPA1, NOL4L, KRTAP17-1, KRTAP16-1, LRRC3B, DLX5, ASXL1, ZNF804B, DLX6, DLX6-AS1, SAMD9L, MIR4733, RNF135, BAIAP2L1, GINS1, GOLGA4, SH3GL1P2, VILL, MIR26A1, IGLL1,
KLHL11, KLHL10, SPACA3, PEX26, ISM1, ISM1-AS1, SPTLC3, RPL10L, KRT19, KRT15, TTC39C, JAG1, SUZ12, TAF15, LYZL6, RDM1, CCL5, SDHAF3, CCL16, CCL14, CCL18, SEM1, HEPACAM2, CCL15, CCL15-CCL14,
FHL3, UTP11, POU3F1, SF3A3, AZI2, EDN2, CMC1, TFPI2, GNGT1, CCL3, OR2B6, H1-5, H2AC16, H4C13, H3C11, EIF1, AFG2A, MKKS, SNAP25, SPOCK3, DCLK3, EPM2AIP1, KRT38, LOC100505782, KRT32,
KRT35, SLC25A18, KRT36, KRT31, KRT37, MIR128-2, BRAF, GNG11, FSCB, LAMP5, MICAL3, PCDH18, CDK5R2, STT3B, TOP1, POMZP3, POU4F2, MIR193A, MIR4725, MIR365B, SHLD2P3, CHPF, MIR3132, ACLY, ASIC4,
HCK, TM9SF4, OR2T2, WHAMMP3, DHRS11, MRM1, KRT33A, MIR4776-2, MIR4776-1, MAP9, NPY2R, PIGW, LOC339593, WFDC8, CCM2L, SNORA71C, SNORA71B, SNORA71A, SNORA71E, SNORA60, SNHG17, SNHG11, SNORA71D, VPS50, SLC22A13,
SLC22A14, CCT8L2, MYD88, SH3GL1P1, TPTEP1, OXSR1, ACAA1, NPC1, ANKRD29, DLEC1, SLX4IP, PDCD6IP, TBC1D29P, WFDC6, SPINT3, EPPIN, EPPIN-WFDC6, PLCD1, YPEL1, NOAZFP, NT5C3B, TBC1D9, TASP1, UTP6, ARGFXP2,
LINC01963, PTPRD, LRRC37BP1, HEATR9, ADAM22, TUBA8, TRANK1, RMC1, WNT6, WNT10A, BARD1, KRT17, KRT42P, KRT16, MAPK1, XKR3, SLC7A11, HIVEP3, LOC100506136, CCL4, CLASP2, MIR4652, MIR489, MIR653, H3C12,
H2BC17, OR2B2, H2AC17, MIR301B, MIR130B, SDF2L1, YDJC, CCDC116, PPIL2, CALCR, ZNHIT3, LAMA3, GAST, DEFB115, FLJ41941, RALGAPB, DEFB116, FBXL2, ANKEF1, TBC1D3C, MLH1, WFDC3, SNAP25-AS1, ABCB6, LOC100134868,
BET1, HAP1, MIR648, DNTTIP1, DES, GMPPA, SPEG, MYO19, UBE2C, COL1A2, ZSWIM1, SPATA25, NEURL2, TNNC2, WFDC9, WFDC10A, WFDC11, LRRFIP2, ZSWIM3, PLTP, CTSA, PCIF1, ACOT8, MIR3131, CRYBA2,
CFAP65, IHH, LOC100129175, FEV, LINC00608, MIR375, GJC1, HIGD1B, ATG9A, SNX21, WFDC10B, WFDC13, ZNF860, LSM6, RNF150, LINC01095, CORO6, SLC10A7, MIR4724, CHD6, TMEM198, RHOT1, GADL1, LOC100130451, UBP1,
WFDC2, SLC4A3, GUCY1B1, TDO2, ASIC5, IKZF2, LINC00616, NEK1, XKR7, STAC, FLT3, UBE2W, LY96, TMEM70, ELOC, ZCWPW2, MIR4751, ATF5, DEFB122, CLCN3, HPF1, SUZ12P1, DEFB121, DEFB123, FKBP10,
P3H4, MAML2, UCP1, LINC00499, TLL1, SH3RF1, SPANXA2-OT1, COPRS, TERF1, MARCHF4, SBSPON, DNPEP, FGG, FGA, FGB, TMEM169, XRCC5, DEFB124, LOC729950, PSMD11, DDT, CYP27A1, PRKAG3, LINC00028, REM1,
ZNF827, ATAD5, CBR4, TM2D2, HTRA4, CNOT10, TMPPE, JUP, HEXIM1, HEXIM2, SUSD5, CRTAP, RPL7, DEFB118, DEFB119, RDH10, CCR4, OSBPL10, CXCR1, STAU2-AS1, GLB1, TRIM71, DDTL, CNOT9, NHEJ1

Set: HCC38
